# hsa-miR-223-3p

Organism: Homo sapiens
Source: DIANA-TarBase v9

Targets supported by HITS-CLIP (399):
ABCA2, ABR, ACACA, ACSL3, ACTL6A, ACVR1C, ADAMTS9, ADGRF5, ADGRG1, ADGRV1, AGAP1, AHI1, AIG1, ALDH1L2, ANK2, ANKFY1, ANKH, ANKRD33B, ANKRD50, ANKRD52, AQR, ARFGAP3, ARFGEF2, ARID1A, ARID4A,
ARMCX2, ARRDC3, ARSK, ASB14, ASH1L, ASXL3, ATAT1, ATF7IP, ATG13, ATG7, ATL1, ATP6AP2, ATP6V1H, BAZ2B, BCAP29, BCAS3, BICRAL, BIRC2, BLTP1, BMAL1, BOD1L1, BRINP1, BTBD9, C11orf68, C1orf162,
CACNG2, CADM2, CAMKK2, CAMKV, CAP2, CCDC186, CCDC6, CCND2, CDC40, CDH2, CDK9, CDKN2C, CELF5, CEP290, CHD8, CNKSR2, CNTN5, CNTNAP1, CNTNAP5, COMMD3-BMI1, CPEB4, CSGALNACT2, CTDSPL2, CYB561D1, CYBRD1,
CYFIP2, DAAM2, DCK, DCP2, DCTN2, DDHD2, DDR1, DECR1, DHX36, DIS3L, DMXL1, DNAJC13, DNAJC18, DNAJC6, DNMBP, DOP1A, DPY19L4, DPYSL3, DST, DUS4L-BCAP29, ECE1, ELL2, ENOSF1, ENSG00000125695, ENSG00000256500,
ENSG00000256861, ENSG00000258790, ENSG00000273269, ENSG00000273398, ENSG00000283228, ENSG00000284057, ENSG00000284946, ENSG00000285547, ENSG00000285837, ENSG00000285854, ENSG00000286192, ENSG00000286905, ENSG00000291314, EPB41L1, EPB41L3, EPN2, ERBIN, ERLIN2, EXT2, FAM135A, FAM13C, FBXO11, FGD1, FIBP, FKBP1C,
FNIP1, FOCAD, FOXO3B, FRYL, FZD4, GABBR1, GEMIN2, GIMAP8, GJD2, GK5, GLUD1, GNPTAB, GPD1L, GPM6B, GPR137C, GPR22, GPT2, GRB10, GRIA2, GRIA4, GSPT2, GUCY1A1, HAUS2, HDAC8, HDHD2,
HECW2, HERC2, HERC3, HIPK3, HIRA, HIVEP2, HYCC2, IFT172, IFT38, IL17RA, INO80D, INSM1, ITGA2, ITSN1, KAT6A, KCNMA1, KDM1B, KDM2A, KDM3A, KDM7A, KHNYN, KIF3C, KIF5C, KIZ, KLF7,
KMT5B, KYAT1, LAMB1, LATS1, LEMD3, LMNA, LMO4, LOC128706666, LRP6, LTN1, LYPD5, LYRM7, LYST, MALT1, MAN2A2, MAOB, MAP1B, MAP2, MAP3K20, MATCAP2, MBNL1, MCM9, MECOM, MED17, MEDAG,
MEF2C, METTL2A, MFAP3L, MFSD6, MIA3, MIDN, MIMS1, MON2, MPP3, MPP7, MRM2, MTR, MTSS1, MYO16, MYO1D, MYO5A, MYO5B, MYRF, NAB1, NADK2, NAMPT, NCAM2, NDUFAF5, NDUFB5, NEO1,
NFAT5, NFIB, NIPAL3, NIPBL, NNT, NOTCH2, NPTX1, NRCAM, NSD3, NSUN5, NT5C2, NT5DC3, NUAK1, NUCB2, OLFM2, OPTN, OXCT1, PACSIN1, PAM, PCDH7, PCDHA1, PCDHA10, PCDHA11, PCDHA12, PCDHA13,
PCDHA2, PCDHA3, PCDHA4, PCDHA5, PCDHA6, PCDHA7, PCDHA8, PCDHA9, PCDHAC1, PCDHAC2, PCF11, PDE4B, PDE4D, PDE8B, PDS5B, PDZD4, PELI1, PEX1, PEX12, PHF3, PHTF1, PHTF2, PIAS1, PIK3R1, PITPNM2,
PLCL1, PLXNA2, PLXNA4, POLR1A, POU3F2, PPARD, PPME1, PPP1R14C, PPP1R1B, PPT2, PPT2-EGFL8, PRDM8, PREP, PRKACB, PRORP, PRUNE2, PTPRD, PTPRZ1, RALB, RALGAPB, RALGPS2, RAPGEF4, RARB, RASGRF2, RERE,
REV1, RGPD6, RHBDL3, RHOBTB3, RNASEH1, RNF13, RNF141, RNF145, RNF217, SCAPER, SCMH1, SCN2A, SCN3A, SEMA3C, SEPTIN3, SEPTIN9, SERPINE2, SERPINF1, SERTAD1, SGK1, SIL1, SLC17A7, SLC25A44, SLC4A7, SLC5A3,
SLIT1, SLITRK4, SMARCA2, SNX14, SNX9, SORCS1, SOX11, SP2, SP4, SPRED1, SPTBN1, ST8SIA3, ST8SIA4, STAT4, STIM1, STK24, STX17, STXBP1, STXBP5L, SUSD6, SYT1, TEF, TENM3, TENT4B, TFR2,
TGFBR1, THRB, TLE3, TMC7, TMEM120B, TMEM170B, TMEM35A, TNIP1, TNS1, TRAK2, TRIM32, TRNT1, TRPM3, TSHZ1, TSLIG3A, TTC21B, TTC9, TYRO3, UBASH3B, UBE4B, UBR2, UEVLD, UGT8, ULK2, UNC80,
USP34, VAPB, VCPIP1, VPS13A, VPS33A, VPS33B, VPS37A, VSNL1, VWF, WASL, WDFY3, ZBTB4, ZCCHC12, ZFHX3, ZFX, ZFY, ZFYVE21, ZMYND11, ZNF354C, ZNF365, ZNF451, ZNFX1, ZRANB1, ZSWIM8

Targets supported by HITS-CLIP, Luciferase Reporter Assay (2):
- FOXO1 (forkhead box O1)
- NFIA (nuclear factor I A)

Targets supported by HITS-CLIP, Luciferase Reporter Assay, PAR-CLIP, Western Blot, qPCR, sRNA-Seq (1):
- HSP90B1 (heat shock protein 90 beta family member 1)

Targets supported by HITS-CLIP, PAR-CLIP (19):
ANKRD28, ASXL1, BCAS4, BTRC, CHD2, CNEP1R1, FOXJ3, HERC1, ITGB8, LEF1, MED13L, PPFIBP1, PPM1K, PPP2CB, RORA, SECISBP2L, TSPYL4, VTI1A, ZNF449

Targets supported by HITS-CLIP, PAR-CLIP, sRNA-Seq (24):
ARPP19 SRSF11 TRAM1 DDIT4 HIF1A PI4KA SAR1A TMEM259 AARS1 MDM2 MDH1 MTDH PDIA6 DLD SCAF8 CD164 KDM3B FEM1B SEPTIN2 NR1D2 BLOC1S2 PPP6C SOCS4 CTNNB1

Targets supported by HITS-CLIP, sRNA-Seq (150):
PPIL4, RAB10, ENAH, ALCAM, AP2B1, PANK3, TCERG1, CDC50A, TASOR, CKAP5, VDAC1, ATP6V1C1, MAP4, UBE2O, CALU, OGT, NCBP1, TMED10, B4GAT1, PICALM, RAN, RINT1, PRRC2C, CALR, SCOC,
MT-CO1, CFL2, DDX42, BRD2, RBM26, ZC3H15, EIF3H, PPP4R3A, BCOR, FUCA1, USP24, VAT1, RAP2C, RBM15B, NUP205, PRELID3B, PFKM, NCOA4, DCTN1, NCAPG2, MAP4K4, OTUD5, KTN1, ESYT1, SON,
AEN, TARDBP, SMARCA5, TRIM28, KPNA3, ABCD3, CCDC47, TLN1, ARIH2, CD320, ESYT2, SAP18, ZYX, CCNB1, MPHOSPH8, SPAG9, PBRM1, TIPRL, HSP90AB1, CAPRIN1, GSPT1, FARSB, TOMM70, SNRNP200, MYC,
HEXIM1, XPO1, SELENOK, PUF60, GHITM, SYNCRIP, RBM22, SCPEP1, PRPS2, DDX17, EIF1AX, TBC1D4, MID1, BTAF1, SRP68, HDAC2, PRPF38B, ACLY, MAGED1, DICER1, PRKDC, NUP153, LARP1, NUP160, HES1,
IPO5, SMARCA1, COPB1, SPIN1, CIAO1, RAP2A, SRSF1, AMFR, EIF3A, PSMD4, GRB2, RPL8, DVL2, HSPA4, CHMP4B, AP1G1, SF3A1, PDZD8, BRCC3, KARS1, DNAJA1, GPBP1, BTG3, NIPSNAP1, DDX55,
RBM12, TNPO2, FNBP4, MYCBP2, CAMSAP2, PPP6R3, RAB9A, GNB1, FKBP4, LAP3, CBR1, IPO7, RTCB, NUCKS1, SRPK1, BAZ1B, KIF11, TRIM37, DZIP3, EMC3, SLC20A1, SELENOF, UBE4A, PPP1R15B, PSMD8

Targets supported by Luciferase Reporter Assay (10):
RHOB, LMO2, LIF, CDC27, FOXO3, SP3, CHUK, CFTR, POLR3G, IGF1R

Targets supported by Luciferase Reporter Assay, Western Blot (1):
- FBXW7 (F-box and WD repeat domain containing 7)

Targets supported by Luciferase Reporter Assay, Western Blot, qPCR (3):
- SCARB1 (scavenger receptor class B member 1)
- PRDM1 (PR/SET domain 1)
- PAX6 (paired box 6)

Targets supported by PAR-CLIP (277):
ADCY7, AGO1, AKAP10, AKAP11, ALMS1, AMER1, AMMECR1, AP1S3, ARAP2, ARHGAP17, ARHGAP35, ARHGDIB, ARID4B, ARIH1, ARSB, ATG5, ATL3, ATP2C1, ATXN7-1, ATXN7L3, AUTS2, AVPR1A, B3GALT1, BAHCC1, BCL11A,
BIRC6, BTBD7, BTG2, C18orf54, C1orf50, C21orf58, C21orf91, C2CD5, CAMSAP1, CASZ1, CAT, CBX4, CCNY, CCR1, CD83, CDKL5, CEP295, CFAP20DC, CHD1L, CHD7, CLIP1, CNOT2, COG6, COQ8A, CPEB3,
CREBBP, CREBRF, CRYBG1, CSTF2T, CTDP1, CYTH1, DCAF7, DCUN1D2, DLC1, DMD, DNHD1, DPP8, E2F2, E2F5, EDA2R, EHMT1, EIF2AK2, EN1, ENC1, ENSG00000263020, EPB41L5, EPC2, EPHB1, ERO1B, EVPL,
FAN1, FBLL1, FBN3, FBXO3, FLT4, FOS, FOXD1, FOXN3, FRMD6, FRS2, FSD1, FZD8, G2E3, GAN, GFPT1, GLRX, GNA12, GOLGA1, H2BC4, H2BC5, H2BC8, HARS1, HASPIN, HEATR5A, HECTD1,
HIF1AN, HMGCR, HUS1, HVCN1, IER5, IFNAR2, IL10, INPP5B, IPO11, ITGB2, ITPRID2, JADE2, JARID2, KBTBD2, KCNC4, KCTD6, KLHL15, KLHL28, KLHL33, L2HGDH, LAMB2, LCOR, LCORL, LCP1, LEPR,
LGALS8, LITAF, LOC112694756, LRCH1, LRCH3, LUC7L2, MAMSTR, MAN1A2, MAP3K14, MBD6, MCPH1, MDM4, MED6, MEF2D, METTL24, MINDY2, MLLT11, MLLT3, MMD, MNX1, MPRIP, MTERF1, MTFR1, MYO18B, MYPOP,
NABP1, NAV3, NCOA1, NETO2, NFXL1, NFYC, NHLRC2, NRIP1, OR56A5, OSBPL3, OTUD4, P2RY10, PARN, PBX3, PCGF5, PCMTD2, PCNX3, PDE12, PER1, PHC3, PIGC, PIGW, PIK3CB, PIP4K2A, PLCG2,
PLEKHB2, POU2F1, PPP4R1, PPTC7, PRKCZ, PRRG4, PTBP2, PTGS1, PTPN6, PWWP2B, QKI, RAB11FIP1, RAB23, RAD51, RAD54L2, RALGAPA1, RARA, RASSF5, RC3H1, RC3H2, RCBTB2, RET, RGS1, RIPK2, RNF168,
RPS6KC1, RRP12, RSF1, SACS, SATB1, SBNO1, SCAMP1, SEC24B, SEMA7A, SESN3, SGK3, SGMS1, SGPP1, SLC11A2, SLC39A9, SLC66A1, SLC6A2, SMAD4, SMC6, SRGN, STIM2, STK4, STOX2, TBC1D10B, TBC1D22B,
TBPL1, TEP1, TEX2, TGIF2, THAP5, TIPARP, TLCD5, TLR1, TLR6, TM2D3, TMEM181, TMEM59, TMEM64, TMLHE, TNFRSF12A, TNRC6B, TOB1, TP53INP1, TRAF5, TRAPPC12, TRPS1, TTLL11, UBR4, UHMK1, USP3,
VPS39, VPS52, WSB1, XIAP, ZBTB1, ZBTB20, ZCCHC2, ZDHHC4, ZDHHC6, ZFP36, ZFP36L1, ZMAT3, ZNF138, ZNF148, ZNF17, ZNF367, ZNF384, ZNF414, ZNF460, ZNF507, ZNF518B, ZNF551, ZNF687, ZNF772, ZNF92,
ZSWIM1, ZSWIM6

Targets supported by PAR-CLIP, sRNA-Seq (158):
ACTB AHSA1 APH1A APRT ARHGDIA ARL2BP ARL6IP1 ASF1B ATIC ATP11C ATP6V1A BAX BIRC5 BOD1 BTBD1 BUB3 C1QBP C5orf15 CALM1 CBX3 CDK1 CEBPG CLK2 CNOT6 COPA
COPS3 COPS6 COQ3 COX7A2L CTNNA1 DCAF16 DDX3X DEPDC1 DNAJA2 ECPAS EEF2 EIF2S1 EIF3M FADS1 FANCD2 FBXL3 FUNDC1 G3BP1 GDI1 GLO1 GLOD4 GRPEL2 GTF3C2 HMGCS1 HNRNPUL1
HOXB6 HOXC4 HSPA13 HSPA1B HSPH1 ID4 IDH3A IGF2BP1 ILF3 IREB2 JUN KIF20B KPNA2 LAMP2 LIPA LMNB1 LSM2 MARCHF6 MCL1 MCM4 MIEF1 MOB1A MPHOSPH6 MRPL9 MSMO1
MT-ATP6 MT-ND5 MYL12A NAA15 NRAS NUFIP2 OBI1 PAFAH1B2 PAICS PATL1 PAXBP1 PFN1 PLK1 PNISR PNPT1 PPIB PPP1CB PPP2R5D PRPF8 PSIP1 PSMA4 PSMD11 PSMD12 PSMD14 PTBP3
PTP4A2 PWP1 QRICH1 RBM14 RFWD3 RGS10 RIF1 RNF11 RNF185 RPLP2 RPS4X RPS6 SARAF SFXN1 SFXN4 SH3GL1 SH3PXD2A SINHCAF SLC25A28 SMC3 SNRNP48 SRSF2 SRSF3 SRSF7 STMN1
SUPT6H TASOR2 TMBIM6 TMEM69 TMPO TPR TUBB TWF1 U2SURP UBA1 UBE2A UBE2J1 UBE3C USP1 USP16 USP22 USP9X UTP4 WASHC5 WDR26 WNK1 WTAP YARS1 YOD1 YTHDC1
YTHDF3 ZBTB18 ZFP36L2 ZFP91 ZHX1 ZNF638 ZNF703 ZNF770

Targets supported by Western Blot (3):
BCL2 MTOR PIK3CD
